Organism: Mus musculus
Source: Alliance of Genome Resources disease annotations
Evidence codes: IEA electronic annotation

Associated genes (86):
- 4930544G11Rik (RIKEN cDNA 4930544G11 gene): implicated via orthology, IEA based on RHO1 (Sce)
- Abcb1a (ATP-binding cassette, sub-family B member 1A): implicated via orthology, IEA based on ABCB1 (Hsa)
- Abcb1b (ATP-binding cassette, sub-family B member 1B): implicated via orthology, IEA based on ABCB1 (Hsa)
- Acsm3 (acyl-CoA synthetase medium-chain family member 3): marker via orthology, IEA based on ACSM3 (Hsa)
- Adipoq (adiponectin, C1Q and collagen domain containing): marker via orthology, IEA based on ADIPOQ (Hsa)
- Adrb2 (adrenergic receptor, beta 2): marker via orthology, IEA based on Adrb2 (Rno)
- Akp3 (alkaline phosphatase 3, intestine, not Mn requiring): marker via orthology, IEA based on ALPI (Hsa)
- Alox12 (arachidonate 12-lipoxygenase): marker via orthology, IEA based on ALOX12 (Hsa)
- Alpi (alkaline phosphatase, intestinal): marker via orthology, IEA based on ALPI (Hsa)
- Alppl2 (alkaline phosphatase, placental-like 2): marker via orthology, IEA based on ALPI (Hsa)
- Apln (apelin): marker via orthology, IEA based on APLN (Hsa)
- Apoa4 (apolipoprotein A-IV): implicated via orthology, IEA based on APOA4 (Hsa)
- Aqp7 (aquaporin 7): marker via orthology, IEA based on AQP7 (Hsa)
- Brinp3 (bone morphogenetic protein/retinoic acid inducible neural specific 3): marker via orthology, IEA based on BRINP3 (Hsa)
- Btnl2 (butyrophilin-like 2): implicated via orthology, IEA based on BTNL2 (Hsa)
- Ccl12 (C-C motif chemokine ligand 12): marker via orthology, IEA based on CCL7 (Hsa)
- Ccl20 (C-C motif chemokine ligand 20): marker via orthology, IEA based on Ccl20 (Rno)
- Ccl7 (C-C motif chemokine ligand 7): marker via orthology, IEA based on CCL7 (Hsa)
- Ccr3 (C-C motif chemokine receptor 3): marker via orthology, IEA based on CCR3 (Hsa)
- Cd40 (CD40 antigen): marker via orthology, IEA based on CD40 (Hsa)
- Cdkn1a (cyclin dependent kinase inhibitor 1A): marker via orthology, IEA based on CDKN1A (Hsa)
- Chrna7 (cholinergic receptor, nicotinic, alpha polypeptide 7): marker via orthology, IEA based on CHRNA7 (Hsa)
- Col18a1 (collagen, type XVIII, alpha 1): marker via orthology, IEA based on Col18a1 (Rno)
- Col1a1 (collagen, type I, alpha 1): marker via orthology, IEA based on COL1A1 (Hsa)
- Col6a3 (collagen, type VI, alpha 3): marker via orthology, IEA based on COL6A3 (Hsa)
- Cxcr3 (C-X-C motif chemokine receptor 3): marker via orthology, IEA based on CXCR3 (Hsa)
- Cxcr4 (C-X-C motif chemokine receptor 4): marker via orthology, IEA based on CXCR4 (Hsa)
- Cyp24a1 (cytochrome P450, family 24, subfamily a, polypeptide 1): implicated via orthology, IEA based on CYP24A1 (Hsa)
- Duox2 (dual oxidase 2): marker via orthology, IEA based on DUOX2 (Hsa)
- Ephb2 (Eph receptor B2): implicated via orthology, IEA based on Ephb2 (Rno)
- Esr2 (estrogen receptor 2 (beta)): marker via orthology, IEA based on ESR2 (Hsa)
- F2 (coagulation factor II): marker via orthology, IEA based on F2 (Hsa)
- Fas (Fas cell surface death receptor): marker via orthology, IEA based on Fas (Rno)
- Fasl (Fas ligand): marker via orthology, IEA based on Faslg (Rno)
- Fcgr2b (Fc receptor, IgG, low affinity IIb): implicated via orthology, IEA based on FCGR2A (Hsa)
- Fcgr3 (Fc receptor, IgG, low affinity III): implicated via orthology, IEA based on FCGR2A (Hsa)
- Fgf7 (fibroblast growth factor 7): marker via orthology, IEA based on FGF7 (Hsa)
- Gc (vitamin D binding protein): implicated via orthology, IEA based on GC (Hsa)
- Gpx1 (glutathione peroxidase 1): marker via orthology, IEA based on GPX1 (Hsa)
- Gpx2 (glutathione peroxidase 2): marker via orthology, IEA based on GPX2 (Hsa)
- Gstm1 (glutathione S-transferase, mu 1): implicated via orthology, IEA based on GSTM1 (Hsa)
- Gstm2 (glutathione S-transferase, mu 2): implicated via orthology, IEA based on GSTM1 (Hsa)
- Gstm3 (glutathione S-transferase, mu 3): implicated via orthology, IEA based on GSTM1 (Hsa)
- Gstm6 (glutathione S-transferase, mu 6): implicated via orthology, IEA based on GSTM1 (Hsa)
- Gstt1 (glutathione S-transferase, theta 1): implicated via orthology, IEA based on GSTT1 (Hsa)
- H2-Ab1 (histocompatibility 2, class II antigen A, beta 1): implicated via orthology, IEA based on HLA-DQB1 (Hsa)
- Hnmt (histamine N-methyltransferase): marker via orthology, IEA based on HNMT (Hsa)
- Hspa4 (heat shock protein family A (Hsp70) member 4): marker via orthology, IEA based on HSPA4 (Hsa)
- Htra1 (HtrA serine peptidase 1): marker via orthology, IEA based on HTRA1 (Hsa)
- Icam1 (intercellular adhesion molecule 1): marker via orthology, IEA based on Icam1 (Rno)
- Igf1r (insulin-like growth factor I receptor): marker via orthology, IEA based on IGF1R (Hsa)
- Igf2 (insulin-like growth factor 2): marker via orthology, IEA based on IGF2 (Hsa)
- Il10 (interleukin 10): marker via orthology, IEA based on IL10 (Hsa)
- Il17f (interleukin 17F): marker via orthology, IEA based on Il17f (Rno)
- Il1b (interleukin 1 beta): marker via orthology, IEA based on Il1b (Rno)
- Il1rn (interleukin 1 receptor antagonist): implicated via orthology, IEA based on IL1RN (Hsa)
- Il23r (interleukin 23 receptor): implicated via orthology, IEA based on IL23R (Hsa)
- Il33 (interleukin 33): marker via orthology, IEA based on IL33 (Hsa)
- Jak2 (Janus kinase 2): implicated via orthology, IEA based on JAK2 (Hsa)
- Kdr (kinase insert domain protein receptor): marker via orthology, IEA based on KDR (Hsa)
- Mir155 (microRNA 155): marker via orthology, IEA based on MIR155 (Hsa)
- Mir31 (microRNA 31): marker via orthology, IEA based on MIR31 (Hsa)
- Mmp1a (matrix metallopeptidase 1a (interstitial collagenase)): implicated via orthology, IEA based on Mmp1 (Rno)
- Mtrr (5-methyltetrahydrofolate-homocysteine methyltransferase reductase): implicated via orthology, IEA based on MTRR (Hsa)
- Muc2 (mucin 2): marker via orthology, IEA based on Muc2 (Rno)
- Npsr1 (neuropeptide S receptor 1): implicated via orthology, IEA based on NPSR1 (Hsa)
- Pon1 (paraoxonase 1): marker via orthology, IEA based on PON1 (Hsa)
- Pon3 (paraoxonase 3): marker via orthology, IEA based on PON3 (Hsa)
- Ptger4 (prostaglandin E receptor 4 (subtype EP4)): implicated via orthology, IEA based on PTGER4 (Hsa)
- Ptgs1 (prostaglandin-endoperoxide synthase 1): implicated via orthology, IEA based on Ptgs1 (Rno)
- Ptgs2 (prostaglandin-endoperoxide synthase 2): implicated via orthology, IEA based on Ptgs2 (Rno)
- Rhoa (ras homolog family member A): implicated via orthology, IEA based on RHO1 (Sce)
- Rhob (ras homolog family member B): implicated via orthology, IEA based on RHO1 (Sce)
- Rhoc (ras homolog family member C): implicated via orthology, IEA based on RHO1 (Sce)
- Rhod (ras homolog family member D): implicated via orthology, IEA based on RHO1 (Sce)
- Rnd3 (Rho family GTPase 3): implicated via orthology, IEA based on RHO1 (Sce)
- Sell (selectin, lymphocyte): implicated via orthology, IEA based on SELL (Hsa)
- Selp (selectin, platelet): marker via orthology, IEA based on SELP (Hsa)
- Slc11a1 (solute carrier family 11 (proton-coupled divalent metal ion transporters), member 1): implicated via orthology, IEA based on SLC11A1 (Hsa)
- Stat3 (signal transducer and activator of transcription 3): implicated via orthology, IEA based on STAT3 (Hsa)
- Thbd (thrombomodulin): marker via orthology, IEA based on THBD (Hsa)
- Tnf (tumor necrosis factor): marker via orthology, IEA based on TNF (Hsa), Tnf (Rno)
- Tnfaip3 (tumor necrosis factor, alpha-induced protein 3): marker via orthology, IEA based on TNFAIP3 (Hsa)
- Vegfa (vascular endothelial growth factor A): marker via orthology, IEA based on VEGFA (Hsa)
- Vip (vasoactive intestinal polypeptide): marker via orthology, IEA based on VIP (Hsa)
- Vipr1 (vasoactive intestinal peptide receptor 1): marker via orthology, IEA based on VIPR1 (Hsa)

Disease: ulcerative colitis
A colitis that is predominantly confined to the mucosa located in colon and includes characteristic ulcers, or open sores.
Identifier: DOID:8577
Synonyms: colitis gravis; Idiopathic Proctocolitis; inflammatory bowel disease, ulcerative colitis type
Parent terms: is a autoimmune disease of gastrointestinal tract; is a colitis; is a primary immunodeficiency disease
